Set: GOMF_CCR3_CHEMOKINE_RECEPTOR_BINDING
Species: Mus musculus
Database: MSigDB 2026.2.Mm, GO molecular function
Description: CCR3 chemokine receptor binding
Exact source: GO:0031728

Members (5):
Nars1, Ccl26, Ccl24, Ccl27a, Ccl11
